# Liver_Wong10_23genes

Organism: Homo sapiens
Source: GeneSigDB
Tissue: Liver
Study organism: Human
Platform: miRNA Array
Source paper: PMID 20103675, Table1a1

Table 1a. The 40 significant miRNAs correspond to 23 upregulated and 17 downregulated candidates  and the upregulation of miR-222 was the most significant event observed

Genes (22):
- MIR185 (microRNA 185)
- MIR219A1 (microRNA 219a-1)
- MIR183 (microRNA 183)
- MIR224 (microRNA 224)
- MIR331 (microRNA 331)
- MIR184 (microRNA 184)
- MIR105-1 (microRNA 105-1)
- MIR96 (microRNA 96)
- MIR320A (microRNA 320a)
- MIR191 (microRNA 191)
- MIR216A (microRNA 216a)
- MIR25 (microRNA 25)
- MIR34C (microRNA 34c)
- MIR330 (microRNA 330)
- MIR21 (microRNA 21)
- MIR374A (microRNA 374a)
- MIR193A (microRNA 193a)
- MIR182 (microRNA 182)
- MIR9-1 (microRNA 9-1)
- MIR301A (microRNA 301a)
- MIR190A (microRNA 190a)
- MIR222 (microRNA 222)
